GOCC_DNA_REPLICATION_FACTOR_A_COMPLEX
Mus musculus, MSigDB 2026.2.Mm, GO cellular component

DNA replication factor A complex

Exact source: GO:0005662

Members (15):
- Bcas2 (BCAS2 pre-mRNA processing factor)
- Cdc5l (cell division cycle 5-like)
- Cdc5lrt8 (cell division cycle 5 like, retrotransposed 8)
- Cdc5lrt9 (cell division cycle 5 like, retrotransposed 9)
- E2f6 (E2F transcription factor 6)
- Ercc5 (excision repair cross-complementing rodent repair deficiency, complementation group 5)
- Helb (helicase (DNA) B)
- Plrg1 (pleiotropic regulator 1)
- Prpf19 (pre-mRNA processing factor 19)
- Rpa1 (replication protein A1)
- Rpa2 (replication protein A2)
- Rpa3 (replication protein A3)
- Smarcal1 (SNF2 related chromatin remodeling ATPase like 1)
- Tonsl (tonsoku-like, DNA repair protein)
- Xpa (xeroderma pigmentosum, complementation group A)
